Organism: Mus musculus
Source: DoRothEA, low-confidence levels D and E
Confidence scale: A (highest, curated) to E (lowest, predicted from motifs or co-expression)

Confidence E, positive mode of regulation (364):
0610030E20Rik 1700030K09Rik 2310033P09Rik 6430571L13Rik 6820408C15Rik Abca2 Abcd4 Abhd8 Acap3 Acbd4 Acot8 Adck5 Adgrl1 Agap3 Agfg1 Agpat1 Agrn Ahdc1 AI837181 Ajm1 Ajuba Akap13 Akt2 Ankrd13b Ankrd34a
Ankrd54 Ano8 Ap1g2 Areg Arhgap33 Arhgap39 Arl10 Armcx2 Armcx6 Arvcf B020011L13Rik B4galnt4 Bcl7c Bcorl1 Bhlhb9 Borcs6 Btbd2 C030006K11Rik Ca11 Cacnb3 Camkk1 Carhsp1 Caskin1 Cc2d1a Ccdc102a
Ccdc106 Ccdc120 Ccdc24 Ccdc28b Cdan1 Cdca3 Cdip1 Cdkn2d Cdpf1 Celsr2 Cep19 Cep250 Chrnb1 Chst12 Clip2 Cnot3 Cnpy4 Cpeb1 Ctbp1 Cuedc1 Cyhr1 D630003M21Rik Dalrd3 Dbp Dcakd
Ddx21 Dgkz Dlg4 Dnmt3a Dok4 Dtx3 Dvl2 Dyrk1b Eeig1 Efna4 Ehmt2 Entrep3 Ephb3 Errfi1 Fam117a Fam171a2 Fam89b Fancg Fbxl19 Fbxo17 Fcsk Fgd1 Fiz1 Fkbp8 Foxo6
Fuz Fzd2 Galt Gamt Gas2l1 Gdf11 Git1 Gpr137 Gtpbp3 Gtpbp4 Hcn3 Hdac1 Hdac10 Hdac11 Hgfac Hmg20b Hsd17b1 Inf2 Inppl1 Iqsec2 Irf2bp1 Isyna1 Kctd17 Kctd2 Khk
Kifc2 Klc4 Klf9 Klhdc8b Klhl22 Kndc1 Krabd3 Kyat1 Ldb1 Ldlrap1 Lin7b Llgl1 Lpcat4 Lrfn1 Lrrc20 Lrrc45 Lrsam1 Ltbp3 Lzts2 Lzts3 Maf1 Mamstr Map3k10 Map4k2 Marchf9
Maz Mboat7 Med22 Med25 Men1 Mex3d Mib2 Misp3 Mmp11 Mospd3 Mrgbp Mrpl43 Mrps6 Mtss2 Mvb12b Mxd4 Myg1 Myl6b Mypop Nab2 Nampt Nat14 Nckap5l Ndfip2 Nedd9
Nek11 Nelfb Nicn1 Nisch Nme3 Nme4 Nprl2 Nr2f6 Nt5c3b Nt5m Nthl1 Nxnl2 Nyap1 Nynrin Orai3 P3h4 P4htm Pacs1 Pacs2 Pacsin3 Pagr1a Pagr1b Pak4 Paqr7 Parp16
Pbx2 Pcsk4 Pde4a Peli3 Pheta1 Phf13 Pias4 Pinlyp Pip4k2b Pja1 Pkn1 Pld6 Plekhb1 Plekhh3 Plpp7 Plxna3 Plxnb2 Pnpla6 Pnpla8 Pomt1 Ppm1m Ppp1r16a Ppp1r26 Ppp1r3f Ppp1r3g
Ppp2r5d Ppt2 Prelid3a Prickle4 Prkar1b Prmt2 Prpf40b Prr12 Prr19 Prrt1 Prrt3 Prxl2b Psrc1 Ptch2 Ptdss2 Ptov1 Purg Pygo2 Pyroxd2 Rab3a Ranbp3 Rarg Rbm38 Rccd1 Rcor2
Repin1 Rhbdl1 Rhpn1 Rita1 Rnaseh2c Rnf208 Rnf44 Rogdi Rusc1 Sac3d1 Sall2 Samd10 Scrib Selenow Sema4g Sema6c Sergef Sh2b1 Sharpin Sipa1 Sirt2 Sirt4 Six5 Skida1 Slc22a17
Slc25a23 Slc25a42 Slc27a1 Slc45a3 Slc4a2 Slc5a3 Smarcd3 Smim1 Smim10l2a Smo Snapc2 Snph Spindoc Ssh3 Stk32c Stx12 Stx1a Sufu Susd3 Syngap1 Syngr1 Tab1 Taok2 Tbkbp1 Tcea2
Tcf3 Tfap4 Tfeb Tgif2 Thap11 Thap3 Thra Tigd5 Tmcc2 Tmem121 Tmem134 Tmem143 Tmem185a Tmem200b Tmem240 Tmem25 Tmem63b Tmem94 Tnk2 Tnrc18 Tonsl Tprn Trim3 Trim45 Tro
Tsc2 Tsc22d4 Tspan9 Tubg2 Ubl4a Ubtf Unc119 Unc45a Usf2 Usp21 Usp35 Vamp1 Vegfb Vps26b Vps37d Wdr6 Xylt2 Zbtb12 Zfand2b Zfp141 Zfp174 Zfp219 Zfp316 Zfp318 Zfp362
Zfp386 Zfp444 Zfp511 Zfp512b Zfp553 Zfp575 Zfp647 Zfp719 Zfp768 Zfta Zfyve19 Zmym3 Zmynd10 Zswim9

Transcription factor: Sox12 (SRY (sex determining region Y)-box 12)
